# positive regulation of intracellular protein transport

Organism: Macaca mulatta
Source: Gene Ontology annotations
Aspect: biological process
Evidence codes: IEA electronic annotation

Any process that activates or increases the frequency, rate or extent of the directed movement of proteins within cells.

Genes annotated directly: involved in, IEA (16):
OAZ1 PLK3 RIPOR1 CEP290 PCM1 PDCD10 KIF20B B3GAT3 TPR OAZ2 PCNT CEP131 ZFAND1 OAZ3 PRR5L ICE1

Further genes annotated to more specific terms (38):
AKAP5 AKT1 BAG3 CAMK1 CDH1 CHP2 DMAP1 ECT2 EMD EP300 FLNA GAS6 HCLS1 HDAC3 HYAL2 IPO5 JUP LEP MAVS MLLT6 PIK3R1 PIK3R2 PRKCD PRKD1 PRP4K
PTPN22 RAPGEF3 RBM22 SFN SIRT6 TARDBP TGFB1 TRIM28 UBR5 XPO4 YWHAE ZC3H12A ZPR1

Identifier: GO:0090316
Parent terms: is a positive regulation of intracellular transport; is a regulation of intracellular protein transport; is a positive regulation of protein transport
Regulates: positively regulates intracellular protein transport
Child terms with annotated genes: positive regulation of protein import into nucleus (28); positive regulation of protein export from nucleus (12); positive regulation of endosome to plasma membrane protein transport (1)
